Disease: X-linked sideroblastic anemia with ataxia
Species: Homo sapiens
Database: Alliance of Genome Resources disease annotations
Description: A sideroblastic anemia that is characterized by decreased production of hemoglobin and ataxia and has material basis in the mutation in the ABCB7 gene.
Identifier: DOID:0050554
Synonyms: ABCB7-RELATED CONDITION; Anemia, sideroblastic, spinocerebellar ataxia; ASAT; Pagon Bird Detter syndrome; SCAX6; sex-linked hypochromic sideroblastic anemia
Parent terms: is a X-linked recessive disease; is a sideroblastic anemia; is a Spinocerebellar Ataxias
Evidence codes: IAGP association of genotype and phenotype; IEA electronic annotation

Associated genes (1):
- ABCB7 (ATP binding cassette subfamily B member 7): implicated via orthology, IEA based on ATM1 (Sce), abtm-1 (Cel) | implicated, IAGP PMID:11050011; IAGP PMID:11843825; IAGP; 1 more
